# SREBP-SCAP-Insig complex

Organism: Rattus norvegicus
Source: Gene Ontology annotations
Aspect: cellular component
Evidence codes: IBA biological aspect of ancestor; IEA electronic annotation; ISO sequence orthology

A protein complex formed by the association of sterol regulatory element binding protein (SREBP), SREBP-cleavage-activating protein (SCAP), and an Insig protein (Insig-1 or Insig-2) in the ER membrane.

Genes annotated directly (4):
- Insig1 (insulin induced gene 1): part of, IBA; ISO
- Srebf2 (sterol regulatory element binding transcription factor 2): part of, ISO
- Insig2 (insulin induced gene 2): part of, IBA; IEA; ISO
- LOC120102490 (insulin-induced gene 1 protein-like): part of, IBA

Identifier: GO:0032937
Parent terms: is a membrane protein complex; is a endoplasmic reticulum protein-containing complex; part of endoplasmic reticulum membrane
